Organism: Schizosaccharomyces pombe
Source: PomBase single-locus phenotype annotations

Genes whose perturbation gives this phenotype (1):
- pik1 (1-phosphatidylinositol 4-kinase Pik1): pik1-11 (amino_acid_mutation, Not assayed or wild type, microscopy) PMID:37815455

Phenotype: decreased phosphatidylinositol-4-phosphate level in the Golgi
A cell phenotype observed in the vegetative growth phase of the life cycle in which the amount of phosphatidylinositol-4-phosphate measured in a cell is lower than normal in the Golgi.
Identifier: FYPO:0008133
Parent terms: is a decreased cellular phosphatidylinositol-4-phosphate level
